Organism: Homo sapiens
Source: miEAA, miRWalk GO mature

microRNAs (58):
hsa-let-7a-5p, hsa-let-7b-5p, hsa-miR-1-3p, hsa-miR-103a-3p, hsa-miR-106b-3p, hsa-miR-106b-5p, hsa-miR-10a-5p, hsa-miR-125b-5p, hsa-miR-126-3p, hsa-miR-130b-5p, hsa-miR-132-3p, hsa-miR-149-5p, hsa-miR-155-5p, hsa-miR-15b-5p, hsa-miR-16-5p, hsa-miR-17-5p, hsa-miR-183-5p, hsa-miR-186-5p, hsa-miR-18a-3p, hsa-miR-18a-5p, hsa-miR-192-5p, hsa-miR-193b-3p, hsa-miR-197-3p, hsa-miR-199a-3p, hsa-miR-200a-3p,
hsa-miR-200b-3p, hsa-miR-21-5p, hsa-miR-215-5p, hsa-miR-27b-3p, hsa-miR-28-5p, hsa-miR-296-3p, hsa-miR-301a-3p, hsa-miR-30a-5p, hsa-miR-320a-3p, hsa-miR-320b, hsa-miR-324-5p, hsa-miR-331-3p, hsa-miR-335-5p, hsa-miR-34a-5p, hsa-miR-375-3p, hsa-miR-378a-3p, hsa-miR-3909, hsa-miR-423-3p, hsa-miR-423-5p, hsa-miR-483-5p, hsa-miR-484, hsa-miR-550a-5p, hsa-miR-615-3p, hsa-miR-652-3p, hsa-miR-744-5p,
hsa-miR-766-3p, hsa-miR-769-3p, hsa-miR-769-5p, hsa-miR-877-3p, hsa-miR-92a-3p, hsa-miR-92b-3p, hsa-miR-93-3p, hsa-miR-93-5p

microRNA set: GO0019902 phosphatase binding
